Organism: Homo sapiens
Source: miEAA, NPInter mature

microRNAs (18):
- hsa-miR-711
- hsa-miR-4292
- hsa-miR-149-3p
- hsa-miR-607
- hsa-miR-1323
- hsa-miR-7-1-3p
- hsa-miR-371a-3p
- hsa-miR-7-2-3p
- hsa-miR-3065-3p
- hsa-miR-497-3p
- hsa-miR-548o-3p
- hsa-miR-4268
- hsa-miR-495-3p
- hsa-miR-4272
- hsa-miR-501-3p
- hsa-miR-132-3p
- hsa-miR-4255
- hsa-miR-502-3p

microRNA set: CTLA4
